atypical chronic myeloid leukemia, BCR-ABL1 negative
Homo sapiens, Rat Genome Database disease ontology annotations

A myelodysplastic myeloproliferative neoplasm characterized by the principal involvement of the neutrophil series with leukocytosis and multilineage dysplasia. The neoplastic cells do not have a Philadelphia chromosome or the BCR/ABL fusion gene.

Identifier: DOID:0060597
Synonyms: aCML; atypical chronic myeloid leukaemia; atypical chronic myeloid leukaemia BCR-ABL1 negative; atypical chronic myeloid leukemia; atypical CML; Ph1-negative myelogenous leukemia
Parent terms: is a myelodysplastic/myeloproliferative neoplasm; is a myeloid leukemia
Evidence codes: EXP inferred from experiment; IAGP association of genotype and phenotype; IMP mutant phenotype

Genes annotated directly (4):
- RUNX1 (RUNX family transcription factor 1): IAGP from ClinVar
- FGFR1 (fibroblast growth factor receptor 1): IMP PMID:15050920
- SETBP1 (SET binding protein 1): EXP from CTD PMID:23222956
- ASXL1 (ASXL transcriptional regulator 1): IAGP from ClinVar
